# MSaapppaa

Organism: Caenorhabditis elegans
Source: Alliance of Genome Resources curated wild-type expression

Embryonic cell of pedigree MSaapppaa.

Genes expressed here (3):
- egl-18 (Putative transcription factor egl-18): (Nematoda Life Stage, in situ reporter) PMID:11532911
- elt-6 (Transcription factor elt-6): (Nematoda Life Stage, in situ reporter) PMID:11532911
- hlh-1 (Myoblast determination protein 1 homolog): (Nematoda Life Stage, immunohistochemistry) PMID:2175254

Identifier: WBbt:0006195
Parent terms: is a body wall muscle cell from MS lineage; is a embryonic cell; is a VML muscle
